Organism: Caenorhabditis elegans
Source: Alliance of Genome Resources disease annotations
Evidence codes: IEA electronic annotation

Associated genes (1):
- marc-6 (RING-type E3 ubiquitin transferase): implicated via orthology, IEA based on MARCHF6 (Hsa)

Disease: familial adult myoclonic epilepsy 3
A familial adult myoclonic epilepsy characterized by onset between 10 and 40 years of age of cortical tremor, mainly affecting the hands and voice that has material basis in a heterozygous 5-bp repeat expansion in the MARCHF6 gene on chromosome 5p15.2.
Identifier: DOID:0111695
Synonyms: FAME3; familial cortical myoclonic tremor and epilepsy 3; familial cortical myoclonic tremor with epilepsy 3; FCMTE3
Parent terms: is a autosomal dominant disease; is a familial adult myoclonic epilepsy
